Organism: Mus musculus
Source: Enrichr library MGI Mammalian Phenotype Level 4 2024
Set type: genes associated with a phenotype
Resource: http://www.informatics.jax.org/

Genes (10):
Cd72, Fcgr2b, Lat, Lbr, Lig4, Mir210, Prkcd, Ptpn6, Ro60, Was

Gene list: Increased Anti-Chromatin Antibody Level MP:0004829
